Regulator: mmu-miR-199b-3p
Species: Mus musculus
Database: RegNetwork

Targets (174):
Iqgap2, Mtf1, Tmem62, Wnt2b, Hoxd4, Ank2, Fgf7, Nedd4, Cnih2, Arl15, Cnot7, Txlng, Cfl2, Mmp24, Dpp4, Abhd4, Gpm6a, Adam10, Slc30a1, D030056L22Rik, Cyb5b, Mapk8, Tacc2, Hectd2, Rngtt,
Wdr47, Ggnbp2, Zbtb18, Ptprf, Slc22a5, Tanc1, Reps2, Itpk1, Wapl, Suz12, Ube2e2, Ptpru, Golga4, Gfpt2, Tgif2, Fmn1, Cited2, Map3k4, Lcorl, Slc24a2, Mkrn1, Itga3, Sinhcaf, Sp1, Celsr2,
Lpar4, Nectin2, 1700025G04Rik, Qki, Mfsd6, Tanc2, Myo10, Epc1, Tubgcp3, Katnbl1, Fgf10, mt-Co2, Itga1, Ywhaq, Slc23a2, Dpf3, Mcfd2, Rb1, Cnr1, Bbx, Ppp2r2a, Ankrd52, Kdm3a, Mtor, Wnk1,
Ywhae, Nova1, Cdk17, Nkrf, Ptprz1, Mapre1, Aplp2, Nfia, Scd2, Edem3, Zkscan1, Fem1b, G3bp2, Dyrk1a, Runx1, Lcor, Etnk1, Pdgfra, Arhgap36, Tmsb4x, Luc7l3, Clcn3, Zeb1, Atl1, Ktn1,
Arhgef12, Adamtsl3, Hycc2, Nectin3, Pak4, Dtna, Enox2, Fbxw11, Acvr2a, Sema3a, Med12l, Epb41l1, Gpbp1l1, Ankrd44, Lrp2, Nap1l1, Sik2, Col12a1, Atp6v1a, Ppp2r5e, Rock2, Lox, Serpine2, Rnf19a, Cxxc5,
Srr, Sypl1, Dcbld2, Ywhag, Ube2h, Dnmt3a, Ippk, Iffo2, Cxadr, Ddhd1, Phf6, Smad1, Rap2a, Add3, Pik3cb, Snn, Bcar3, Gsk3b, Tardbp, Taok1, Pnrc1, Gnas, Fn1, Kmt2a, Eml4,
Rorb, Kdm6a, Nlk, Rfx7, Vamp3, Galnt7, Dio2, Arid4b, Kcmf1, Lin28b, Cd2ap, Abca1, Cblb, Plekhh1, Creb1, AI597479, Atad1, Mef2c, Kpnb1, Pde4b, Ak4, Nacc1, Rnf216, Ppp1r9a
